# dense core granule lumen

Organism: Drosophila melanogaster
Source: Gene Ontology annotations
Aspect: cellular component
Evidence codes: IDA direct assay

The volume enclosed by the dense core granule membrane.

Genes annotated directly (1):
- dpp (decapentaplegic): located in, IDA PMID:27727275

Identifier: GO:0098898
Synonyms: dense core vesicle lumen
Parent terms: is a secretory granule lumen; part of dense core granule
